entrainment of circadian clock
Mus musculus, Gene Ontology annotations

The synchronization of a circadian rhythm to environmental time cues such as light.

Identifier: GO:0009649
Parent terms: is a response to external stimulus; is a regulation of circadian rhythm
Child terms with annotated genes: entrainment of circadian clock by photoperiod (25)
Aspect: biological process
Evidence codes: IMP mutant phenotype

Genes annotated directly (4):
- Sox14 (SRY (sex determining region Y)-box 14): acts upstream of or within, IMP PMID:22920256
- Phlpp1 (PH domain and leucine rich repeat protein phosphatase 1): acts upstream of or within, IMP PMID:20080691
- Atoh7 (atonal bHLH transcription factor 7): acts upstream of or within, IMP PMID:12451142
- Id2 (inhibitor of DNA binding 2): acts upstream of or within, IMP PMID:19217292

Further genes annotated to more specific terms (23):
- Bhlhe40 (basic helix-loop-helix family, member e40)
- Crtc1 (CREB regulated transcription coactivator 1)
- Cry1 (cryptochrome circadian regulator 1)
- Cry2 (cryptochrome circadian regulator 2)
- Fbxl21 (F-box and leucine-rich repeat protein 21)
- Fbxl3 (F-box and leucine-rich repeat protein 3)
- Mta1 (metastasis associated 1)
- Nr2f6 (nuclear receptor subfamily 2, group F, member 6)
- Opn4 (opsin 4 (melanopsin))
- Opn5 (opsin 5)
- Pde6b (phosphodiesterase 6B, cGMP, rod receptor, beta polypeptide)
- Per1 (period circadian clock 1)
- Per2 (period circadian clock 2)
- Per3 (period circadian clock 3)
- Pml (promyelocytic leukemia)
- Ppp1ca (protein phosphatase 1 catalytic subunit alpha)
- Ppp1cb (protein phosphatase 1 catalytic subunit beta)
- Ppp1cc (protein phosphatase 1 catalytic subunit gamma)
- Rbm4 (RNA binding motif protein 4)
- Rbm4b (RNA binding motif protein 4B)
- Sik1 (salt inducible kinase 1)
- Trp53 (transformation related protein 53)
- Usp2 (ubiquitin specific peptidase 2)
